iodide transmembrane transport
Canis lupus familiaris, Gene Ontology annotations

The process in which iodide is transported across a membrane.

Identifier: GO:1904200
Parent terms: is a iodide transport; is a monoatomic anion transmembrane transport
Aspect: biological process
Evidence codes: IBA biological aspect of ancestor; IEA electronic annotation

Genes annotated directly (1):
- SLC5A5 (solute carrier family 5 member 5): involved in, IBA; IEA
